# abnormal hair follicle morphology

Organism: Mus musculus (genes given as human orthologs)
Source: Harmonizome dataset MPO Gene-Phenotype Associations
Set type: phenotype
Association: gene-phenotype associations from phenotyping studies of knockout mice
Measurement: association by various assays depending on phenotype

any structural anomaly of the invagination of the epidermis from which the hair shaft develops (Mammalian Phenotype Ontology, MP_0000377)

Genes (140):
- AARS1 (alanyl-tRNA synthetase 1)
- ACP2 (acid phosphatase 2, lysosomal)
- ADAM17 (ADAM metallopeptidase domain 17)
- ADAMTS2 (ADAM metallopeptidase with thrombospondin type 1 motif 2)
- ADAMTS20 (ADAM metallopeptidase with thrombospondin type 1 motif 20)
- AHR (aryl hydrocarbon receptor)
- AKT1 (AKT serine/threonine kinase 1)
- ARPC2 (actin related protein 2/3 complex subunit 2)
- ASL (argininosuccinate lyase)
- ASS1 (argininosuccinate synthase 1)
- ATR (ATR checkpoint kinase)
- B4GALT1 (beta-1,4-galactosyltransferase 1)
- BCL2 (BCL2 apoptosis regulator)
- BLOC1S3 (biogenesis of lysosomal organelles complex 1 subunit 3)
- BMAL1 (basic helix-loop-helix ARNT like 1)
- BMP7 (bone morphogenetic protein 7)
- BRCA1 (BRCA1 DNA repair associated)
- C12orf43 (chromosome 12 open reading frame 43)
- C8orf44-SGK3 (C8orf44-SGK3 readthrough)
- CASK (calcium/calmodulin dependent serine protein kinase)
- CBS (cystathionine beta-synthase)
- CD109 (CD109 molecule)
- CD34 (CD34 molecule)
- CDC42 (cell division cycle 42)
- CDSN (corneodesmosin)
- CHUK (component of inhibitor of nuclear factor kappa B kinase complex)
- CISD2 (CDGSH iron sulfur domain 2)
- CPAP (centrosome assembly and centriole elongation protein)
- CREB3L1 (cAMP responsive element binding protein 3 like 1)
- CST6 (cystatin E/M)
- CTNNB1 (catenin beta 1)
- CTSV (cathepsin V)
- CUX1 (cut like homeobox 1)
- CYP26B1 (cytochrome P450 family 26 subfamily B member 1)
- DSC1 (desmocollin 1)
- DSG3 (desmoglein 3)
- DSG4 (desmoglein 4)
- DUSP26 (dual specificity phosphatase 26)
- EDA (ectodysplasin A)
- EDAR (ectodysplasin A receptor)
- EDARADD (EDAR associated via death domain)
- EGFR (epidermal growth factor receptor)
- ELOVL3 (ELOVL fatty acid elongase 3)
- EN1 (engrailed homeobox 1)
- ERCC2 (ERCC excision repair 2, TFIIH core complex helicase subunit)
- FARP2 (FERM, ARH/RhoGEF and pleckstrin domain protein 2)
- FGF10 (fibroblast growth factor 10)
- FGFR2 (fibroblast growth factor receptor 2)
- FIG4 (FIG4 phosphoinositide 5-phosphatase)
- FOXN1 (forkhead box N1)
- GAB1 (GRB2 associated binding protein 1)
- GATA3 (GATA binding protein 3)
- GBF1 (golgi brefeldin A resistant guanine nucleotide exchange factor 1)
- GPC5 (glypican 5)
- GRHL1 (grainyhead like transcription factor 1)
- HERC3 (HECT and RLD domain containing E3 ubiquitin protein ligase 3)
- HR (HR lysine demethylase and nuclear receptor corepressor)
- IGF1 (insulin like growth factor 1)
- IGF1R (insulin like growth factor 1 receptor)
- IRF6 (interferon regulatory factor 6)
- ITGB2 (integrin subunit beta 2)
- ITGB6 (integrin subunit beta 6)
- ITPA (inosine triphosphatase)
- KDM7A (lysine demethylase 7A)
- KL (klotho)
- KRT17 (keratin 17)
- KRT25 (keratin 25)
- KRT71 (keratin 71)
- KRT75 (keratin 75)
- KSR1 (kinase suppressor of ras 1)
- LEF1 (lymphoid enhancer binding factor 1)
- LHX2 (LIM homeobox 2)
- LIPH (lipase H)
- LMNA (lamin A/C)
- LRIG1 (leucine rich repeats and immunoglobulin like domains 1)
- LRP4 (LDL receptor related protein 4)
- LYST (lysosomal trafficking regulator)
- MAD2L2 (mitotic arrest deficient 2 like 2)
- MIR205 (microRNA 205)
- MITF (melanocyte inducing transcription factor)
- MPV17 (mitochondrial inner membrane protein MPV17)
- MPZL3 (myelin protein zero like 3)
- MTA2 (metastasis associated 1 family member 2)
- MYO6 (myosin VI)
- MYSM1 (Myb like, SWIRM and MPN domains 1)
- NCOA6 (nuclear receptor coactivator 6)
- NGFR (nerve growth factor receptor)
- NOG (noggin)
- OAT (ornithine aminotransferase)
- OXR1 (oxidation resistance 1)
- PDS5A (PDS5 cohesin associated factor A)
- PEX3 (peroxisomal biogenesis factor 3)
- PFKL (phosphofructokinase, liver type)
- PFN1 (profilin 1)
- PKP3 (plakophilin 3)
- PLCD1 (phospholipase C delta 1)
- PNN (pinin, desmosome associated protein)
- PPARD (peroxisome proliferator activated receptor delta)
- PRMT2 (protein arginine methyltransferase 2)
- PRSS8 (serine protease 8)
- PYGO2 (pygopus family PHD finger 2)
- RAD18 (RAD18 E3 ubiquitin protein ligase)
- RAF1 (Raf-1 proto-oncogene, serine/threonine kinase)
- RELA (RELA proto-oncogene, NF-kB subunit)
- RHOT2 (ras homolog family member T2)
- RUNX2 (RUNX family transcription factor 2)
- RYR1 (ryanodine receptor 1)
- SAV1 (salvador family WW domain containing protein 1)
- SCD (stearoyl-CoA desaturase)
- SFN (stratifin)
- SHARPIN (SHANK associated RH domain interactor)
- SHH (sonic hedgehog signaling molecule)
- SLC16A2 (solute carrier family 16 member 2)
- SLC27A4 (solute carrier family 27 member 4)
- SLC30A4 (solute carrier family 30 member 4)
- SOX10 (SRY-box transcription factor 10)
- SOX18 (SRY-box transcription factor 18)
- SP6 (Sp6 transcription factor)
- SPINK5 (serine peptidase inhibitor Kazal type 5)
- ST14 (ST14 transmembrane serine protease matriptase)
- STAG1 (STAG1 cohesin complex component)
- TAL1 (TAL bHLH transcription factor 1, erythroid differentiation factor)
- TGFA (transforming growth factor alpha)
- TM9SF4 (transmembrane 9 superfamily member 4)
- TMEM79 (transmembrane protein 79)
- TMEM98 (transmembrane protein 98)
- TMPRSS6 (transmembrane serine protease 6)
- TP63 (tumor protein p63)
- TRAF3IP3 (TRAF3 interacting protein 3)
- TRAF6 (TNF receptor associated factor 6)
- TREX1 (three prime repair exonuclease 1)
- TRPS1 (transcriptional repressor GATA binding 1)
- TWIST2 (twist family bHLH transcription factor 2)
- TYR (tyrosinase)
- USH1C (USH1 protein network component harmonin)
- VDR (vitamin D receptor)
- XPC (XPC complex subunit, DNA damage recognition and repair factor)
- ZDHHC13 (zDHHC palmitoyltransferase 13)
- ZDHHC21 (zDHHC palmitoyltransferase 21)
- ZMPSTE24 (zinc metallopeptidase STE24)

Link: http://www.informatics.jax.org/searches/Phat.cgi?id=MP:0000377
